TSR2 (Saccharomyces cerevisiae): relations recorded in curated interaction databases

TSR2 interacts with CCR4 (BioGRID) [PMID 29158339]; NOP53 (IntAct/BioGRID) [PMID 16554755]; SMC6 (IntAct) [PMID 16429126]; TSR1 (IntAct/BioGRID) [PMID 16554755].